Organism: Homo sapiens
Source: Rat Genome Database disease ontology annotations
Evidence codes: IAGP association of genotype and phenotype

Genes annotated directly (1):
- RBBP7 (RB binding protein 7, chromatin remodeling factor): IAGP from ClinVar; IAGP from OMIM

Disease: X-linked spermatogenic failure 9
A spermatogenic failure that is characterized by male infertility due to nonobstructive azoospermia resulting from maturation arrest that has material basis in hemizygous mutation in the RBBP7 gene on chromosome Xp22.
Identifier: DOID:0061177
Synonyms: SPGFX9
Parent terms: is a X-linked recessive disease; is a spermatogenic failure
